GO term: tendon development
Species: Sus scrofa
Database: Gene Ontology annotations
Description: The process whose specific outcome is the progression of a tendon over time, from its formation to the mature structure. A tendon is a fibrous, strong, connective tissue that connects muscle to bone or integument and is capable of withstanding tension. Tendons and muscles work together to exert a pulling force.
Identifier: GO:0035989
Parent terms: is a connective tissue development
Aspect: biological process
Evidence codes: IBA biological aspect of ancestor

Genes annotated directly (1):
- COMP (cartilage oligomeric matrix protein): involved in, IBA
